microRNA set: vacuole organization (GO:0007033)
Species: Mus musculus
Database: miEAA, GO Annotations indirect mature

microRNAs (20):
- mmu-miR-466f-3p
- mmu-miR-451a
- mmu-miR-340-5p
- mmu-miR-362-3p
- mmu-miR-466m-3p
- mmu-miR-466i-3p
- mmu-miR-17-5p
- mmu-miR-425-5p
- mmu-miR-466o-3p
- mmu-miR-181a-5p
- mmu-miR-1b-5p
- mmu-miR-758-3p
- mmu-miR-329-3p
- mmu-miR-15a-5p
- mmu-miR-9-5p
- mmu-miR-26a-5p
- mmu-miR-377-3p
- mmu-miR-301b-3p
- mmu-miR-125b-5p
- mmu-miR-19b-3p
